# positive regulation of epidermal cell differentiation (GO:0045606)

Organism: Mus musculus
Source: miEAA, GO Annotations indirect mature

microRNAs (16):
- mmu-miR-3082-5p
- mmu-miR-377-3p
- mmu-miR-106b-5p
- mmu-miR-20a-5p
- mmu-miR-3470b
- mmu-miR-190a-5p
- mmu-miR-181a-5p
- mmu-miR-9-5p
- mmu-miR-342-3p
- mmu-miR-17-5p
- mmu-miR-3064-3p
- mmu-miR-758-3p
- mmu-miR-425-5p
- mmu-miR-129-1-3p
- mmu-miR-3071-5p
- mmu-miR-129-2-3p
